TG(22:4(7Z,10Z,13Z,16Z)/18:3(9Z,12Z,15Z)/22:6(4Z,7Z,10Z,13Z,16Z,19Z))
Homo sapiens, Harmonizome dataset HMDB Metabolites of Enzymes

Link: http://www.hmdb.ca/metabolites/HMDB54854
Set type: metabolite
Association: protein-metabolite associations by manual literature curation
Measurement: association by literature curation

Genes (34):
APOA1, APOA4, APOA5, APOB, APOC3, APOE, CD36, CEL, CES1, CETP, CPT1A, CPT1B, CPT2, DGAT1, DGAT2, LIPA, LIPC, LIPE, LIPF, LIPG, LPL, MGLL, MOGAT1, MOGAT2, MOGAT3,
MTTP, P4HB, PLB1, PNLIP, PNLIPRP1, PNLIPRP2, PNPLA3, PNPLA4, SLC27A1
